# presynaptic active zone

Organism: Homo sapiens
Source: miEAA, miRPathDB GO Cellular component mature

microRNAs (2):
- hsa-miR-541-5p
- hsa-miR-214-3p
